Organism: Homo sapiens
Source: Harmonizome dataset Pathway Commons Protein-Protein Interactions
Set type: interacting protein
Association: protein-protein associations from low-throughput or high-throughput protein-protein interaction data
Measurement: association by data aggregation

Genes (1):
LYN

Set: DUOXA1
dual oxidase maturation factor 1. Dual oxidases DUOX1 and DUOX2 are NADPH oxidases which are involved in hydrogen peroxide production necessary for thyroid hormonogenesis. They form a heterodimer with specific maturation factors DUOXA1 and DUOXA2, respectively, which is essential for the maturation and function of the DUOX enzyme complexes. This gene encodes the DUOX1 activator or maturation factor DUOXA1. Rat studies identified a bidirectional promoter which controls the transcription of the DUOX1 and DUOXA1 genes. This protein is cotransported to the cell surface when coexpressed with DUOX1 and is retained in the endoplasmic reticulum when expressed without DUOX1 protein. The expression of this gene or the DUOX1 gene is not suppressed by thyroglobulin (Tg), a macromolecular precursor in thyroid hormone synthesis, while the expression of the DUOX2 and DUOXA2 are significantly suppressed by the Tg. This protein is also a p53-regulated neurogenic factor involved in p53 dependent neuronal differentiation. Multiple alternatively spliced transcript variants encoding different isoforms have been found for this gene. [provided by RefSeq, Jan 2013] (NCBI Entrez Gene Database, 90527)
Link: http://www.ncbi.nlm.nih.gov/gene/90527
